GO term: pyruvate transport
Species: Xenopus tropicalis
Database: Gene Ontology annotations
Description: The directed movement of pyruvate into, out of or within a cell, or between cells, by means of some agent such as a transporter or pore.
Identifier: GO:0006848
Parent terms: is a monocarboxylic acid transport
Child terms with annotated genes: pyruvate transmembrane transport (2)
Aspect: biological process
Evidence codes: ISS sequence or structural similarity

Genes annotated directly (1):
- slc5a8 (solute carrier family 5 member 8, gene 1): acts upstream of or within, ISS

Further genes annotated to more specific terms (2):
mpc1 mpc2
